# GITOXIGENIN

Organism: Homo sapiens
Source: DGIdb

Targets (4):
- GMNN (geminin DNA replication inhibitor): DTC
- IDH1 (isocitrate dehydrogenase (NADP(+)) 1): DTC
- NFE2L2 (NFE2 like bZIP transcription factor 2): DTC
- SMAD3 (SMAD family member 3): DTC
